Organism: Homo sapiens
Source: Gene Ontology annotations
Aspect: molecular function
Evidence codes: IEA electronic annotation

Genes annotated directly (1):
- ABHD12: enables, IEA

GO term: phosphatidylinositol lysophospholipase A1 activity
Catalysis of the reaction: a 1-acyl-sn-glycero-3-phospho-(1D-myo-inositol) + H2O = sn-glycero-3-phospho-1D-myo-inositol + a fatty acid + H+.
Identifier: GO:0120561
Synonyms: phosphatidylinositol lysophospholipase A1-type activity
Parent terms: is a lysophospholipase A1 activity
